4-aminobutyrate:2-oxoglutarate transaminase activity
Sus scrofa, Gene Ontology annotations

Catalysis of the reaction: 2-oxoglutarate + 4-aminobutanoate = L-glutamate + succinate semialdehyde.

Identifier: GO:0034386
Parent terms: is a transaminase activity
Aspect: molecular function
Evidence codes: IDA direct assay; IEA electronic annotation; IMP mutant phenotype; ISS sequence or structural similarity

Genes annotated directly (1):
- ABAT (4-aminobutyrate aminotransferase): enables, IMP PMID:11561735; IEA; ISS | contributes to, IDA PMID:648527; ISS
